lower jaw 1st molar
Mus musculus, Alliance of Genome Resources curated wild-type expression

Identifier: EMAPA:38266
Parent terms: is a lower jaw molar; is a 1st molar
Aspect: anatomical structure

Genes expressed here (55):
- Adgre1 (adhesion G protein-coupled receptor E1): (TS24, immunohistochemistry) PMID:21922246; (TS28, immunohistochemistry) PMID:21922246; 1 more
- Bgn (biglycan): (TS26, immunohistochemistry) PMID:28824450
- Bmpr1a (bone morphogenetic protein receptor, type 1A): (TS22, western) PMID:16432712; (TS25, western) PMID:16432712; 3 more
- Bmpr1b (bone morphogenetic protein receptor, type 1B): (TS23, western) PMID:16432712; (TS26, western) PMID:16432712; 3 more
- Bmpr2 (bone morphogenetic protein receptor type 2): (TS26, western) PMID:16432712; (TS25, western) PMID:16432712; 3 more
- Btrc (beta-transducin repeat containing protein): (TS22, RNA in situ) PMID:15721142
- Ccn2 (cellular communication network factor 2): (TS25, RNA in situ) PMID:15981023
- Cd68 (CD68 antigen): (TS28, immunohistochemistry) PMID:21922246; (TS27, immunohistochemistry) PMID:21922246
- Cdc50b (cell division cycle 50 P4-ATPase accessory subunit B): (TS28, immunohistochemistry) PMID:39384739
- Cdh1 (cadherin 1): (TS22, immunohistochemistry) PMID:11878758; (TS26, immunohistochemistry) PMID:11878758
- Cdk4 (cyclin dependent kinase 4): (TS27, immunohistochemistry) PMID:32873389
- Cdkn2b (cyclin dependent kinase inhibitor 2B): (TS21, RNA in situ) PMID:40102700; (TS22, RNA in situ) PMID:40102700
- Col12a1 (collagen, type XII, alpha 1): (TS26, immunohistochemistry) PMID:28824450
- Col14a1 (collagen, type XIV, alpha 1): (TS26, immunohistochemistry) PMID:28824450
- Creb3l1 (cAMP responsive element binding protein 3-like 1): (TS28, immunohistochemistry) PMID:39384739
- Csf1 (colony stimulating factor 1 (macrophage)): (TS28, immunohistochemistry) PMID:21922246; (TS24, RT-PCR) PMID:21922246; 2 more
- Csf2 (colony stimulating factor 2 (granulocyte-macrophage)): (TS24, RT-PCR) PMID:21922246
- Csf3 (colony stimulating factor 3 (granulocyte)): (TS24, RT-PCR) PMID:21922246
- Dcn (decorin): (TS26, immunohistochemistry) PMID:28824450
- Dsg1a (desmoglein 1 alpha): (TS22, immunohistochemistry) PMID:11878758; (TS24, immunohistochemistry) PMID:11878758
- Dsg2 (desmoglein 2): (TS22, immunohistochemistry) PMID:11878758; (TS24, immunohistochemistry) PMID:11878758
- Dspp (dentin sialophosphoprotein): (TS28, RNA in situ) PMID:26780724; (TS26, RNA in situ) PMID:26780724
- Egfr (epidermal growth factor receptor): (TS26, immunohistochemistry) PMID:15690356; (TS24, immunohistochemistry) PMID:15690356
- Erbb2 (erb-b2 receptor tyrosine kinase 2): (TS26, immunohistochemistry) PMID:15690356; (TS24, immunohistochemistry) PMID:15690356
- Fmod (fibromodulin): (TS26, immunohistochemistry) PMID:28824450
- Fn1 (fibronectin 1): (TS28, immunohistochemistry) PMID:17608588
- Gja5 (gap junction protein, alpha 5): (TS21, RNA in situ) PMID:40102700
- Hmga2 (high mobility group AT-hook 2): (TS27, immunohistochemistry) PMID:30654938; (TS28, immunohistochemistry) PMID:30654938
- Hspg2 (perlecan (heparan sulfate proteoglycan 2)): (TS28, immunohistochemistry) PMID:17608588
- Jup (junction plakoglobin): (TS24, immunohistochemistry) PMID:11878758; (TS22, immunohistochemistry) PMID:11878758; 1 more
- Ly6c1 (lymphocyte antigen 6 family member C1): (TS27, immunohistochemistry) PMID:21922246; (TS24, immunohistochemistry) PMID:21922246; 1 more
- Mir145a (microRNA 145a): (TS23, RT-PCR) PMID:18346711; (TS28, RT-PCR) PMID:18346711; 1 more
- Mir16-1 (microRNA 16-1): (TS27, RT-PCR) PMID:18346711; (TS23, RT-PCR) PMID:18346711; 1 more
- Mir16-2 (microRNA 16-2): (TS27, RT-PCR) PMID:18346711; (TS23, RT-PCR) PMID:18346711; 1 more
- Mir205 (microRNA 205): (TS28, RT-PCR) PMID:18346711; (TS23, RT-PCR) PMID:18346711; 1 more
- Mir214 (microRNA 214): (TS27, RT-PCR) PMID:18346711; (TS23, RT-PCR) PMID:18346711; 1 more
- Mir21a (microRNA 21a): (TS28, RT-PCR) PMID:18346711; (TS23, RT-PCR) PMID:18346711; 1 more
- Mir23b (microRNA 23b): (TS27, RT-PCR) PMID:18346711; (TS28, RT-PCR) PMID:18346711; 1 more
- Mir24-1 (microRNA 24-1): (TS28, RT-PCR) PMID:18346711; (TS27, RT-PCR) PMID:18346711; 1 more
- Mir24-2 (microRNA 24-2): (TS23, RT-PCR) PMID:18346711; (TS28, RT-PCR) PMID:18346711; 1 more
- Mir31 (microRNA 31): (TS27, RT-PCR) PMID:18346711; (TS23, RT-PCR) PMID:18346711; 1 more
- Pianp (PILR alpha associated neural protein): (TS21, RNA in situ) PMID:40102700; (TS22, RNA in situ) PMID:40102700
- Postn (periostin, osteoblast specific factor): (TS28, immunohistochemistry) PMID:15386274; (TS25, immunohistochemistry) PMID:15386274
- Prrx2 (paired related homeobox 2): (TS21, RNA in situ) PMID:9403116
- Prune2 (prune homolog 2): (TS22, RNA in situ) PMID:40102700; (TS21, RNA in situ) PMID:40102700
- Rab23 (RAB23, member RAS oncogene family): (TS21, RNA in situ) PMID:15721142
- Rgs8 (regulator of G-protein signaling 8): (TS21, RNA in situ) PMID:40102700; (TS22, RNA in situ) PMID:40102700
- Rps6ka2 (ribosomal protein S6 kinase A2): (TS26, RNA in situ) PMID:24416220
- Rps6ka6 (ribosomal protein S6 kinase A6): (TS26, RNA in situ) PMID:24416220
- Runx2 (runt related transcription factor 2): (TS25, RNA in situ) PMID:15981023
- Satb2 (special AT-rich sequence binding protein 2): (TS27, immunohistochemistry) PMID:32873389
- Sdc1 (syndecan 1): (TS28, immunohistochemistry) PMID:17608588; (TS26, immunohistochemistry) PMID:17608588
- Sema3b (sema domain, immunoglobulin domain (Ig), short basic domain, secreted, (semaphorin) 3B): (TS22, RNA in situ) PMID:40102700; (TS21, RNA in situ) PMID:40102700
- Shh (sonic hedgehog signaling molecule): (TS21, RNA in situ) PMID:22833125; (TS21, RNA in situ) PMID:15721142; 2 more
- Zfp354c (zinc finger protein 354C): (TS28, immunohistochemistry) PMID:12070276
